# N-acetylglucosamine metabolic process

Organism: Xenopus laevis
Source: Gene Ontology annotations
Aspect: biological process
Evidence codes: IEA electronic annotation

The chemical reactions and pathways involving N-acetylglucosamine. The D isomer is a common structural unit of glycoproteins in plants, bacteria and animals; it is often the terminal sugar of an oligosaccharide group of a glycoprotein.

Genes annotated directly: acts upstream of or within, IEA (7):
- oga.L (O-GlcNAcase L homeolog)
- extl2.L (exostosin-like glycosyltransferase 2 L homeolog)
- gnpda1.S (glucosamine-6-phosphate deaminase 1 S homeolog)
- gnpda2.L (glucosamine-6-phosphate deaminase 2 L homeolog)
- gnpda1.L (glucosamine-6-phosphate deaminase 1 L homeolog)
- amdhd2.L (amidohydrolase domain containing 2 L homeolog)
- oga.S (O-GlcNAcase S homeolog)

Identifier: GO:0006044
Synonyms: N-acetylglucosamine metabolism
Parent terms: is a amino sugar metabolic process
